Bromocriptine
Homo sapiens, Harmonizome dataset CTD Gene-Chemical Interactions

An indole alkaloid that has formula C32H40BrN5O5. (Chemical Entities of Biological Interest Ontology, CHEBI_3181)

Link: http://ctdbase.org/detail.go?type=chem&acc=D001971
Set type: chemical
Association: gene-chemical associations by manual literature curation
Measurement: association by literature curation

Genes (33):
- ABCB1 (ATP binding cassette subfamily B member 1)
- ATF3 (activating transcription factor 3)
- BAX (BCL2 associated X, apoptosis regulator)
- BDNF (brain derived neurotrophic factor)
- CTNNB1 (catenin beta 1)
- CYP11A1 (cytochrome P450 family 11 subfamily A member 1)
- CYP3A4 (cytochrome P450 family 3 subfamily A member 4)
- DBH (dopamine beta-hydroxylase)
- DRD2 (dopamine receptor D2)
- ESR1 (estrogen receptor 1)
- FSHB (follicle stimulating hormone subunit beta)
- GDNF (glial cell derived neurotrophic factor)
- GH1 (growth hormone 1)
- HMOX1 (heme oxygenase 1)
- HTR7 (5-hydroxytryptamine receptor 7)
- INS (insulin)
- LHB (luteinizing hormone subunit beta)
- MAPK1 (mitogen-activated protein kinase 1)
- MAPK3 (mitogen-activated protein kinase 3)
- NFE2L2 (NFE2 like bZIP transcription factor 2)
- NGF (nerve growth factor)
- NOS2 (nitric oxide synthase 2)
- PCNA (proliferating cell nuclear antigen)
- POMC (proopiomelanocortin)
- PRKCD (protein kinase C delta)
- PRL (prolactin)
- SOD1 (superoxide dismutase 1)
- STAR (steroidogenic acute regulatory protein)
- STAT5A (signal transducer and activator of transcription 5A)
- TGFB1 (transforming growth factor beta 1)
- TNF (tumor necrosis factor)
- VEGFA (vascular endothelial growth factor A)
- VIP (vasoactive intestinal peptide)
